Gene set: DPM3-CDG ORPHA:263494
Species: Homo sapiens
Database: Enrichr library Orphanet Augmented 2021
Set type: genes associated with a disease
Resource: http://www.orphadata.org/

Genes (101):
ALKBH7, ANAPC11, APRT, ATP6V1F, AURKAIP1, C19orf53, CHCHD5, CIAO2B, CLPP, COMTD1, COPE, COPS9, COX14, COX8A, CUTA, DDT, DGCR6L, DNPH1, DPM3, EDF1, ELOB, EMC6, EXOSC4, EXOSC5, FAM174C,
FAU, FBXL15, FKBP2, GADD45GIP1, HIGD2A, JOSD2, LAGE3, LAMTOR2, LAMTOR4, LMAN2, LSM7, METTL26, MICOS13, MIEN1, MIF, MPG, MRPL28, MRPL34, MRPL41, MRPL43, MRPL53, MRPL54, MRPL55, MRPS12, MRPS24,
MRPS34, MTLN, MZT2B, NAA38, NDUFA11, NDUFA13, NDUFA7, NDUFB10, NDUFB11, NDUFB7, NDUFS6, NDUFS8, NME3, NUBP2, OXLD1, PEX39, PHPT1, PMVK, POLR2I, POLR2J, POLR2L, POP7, PTRHD1, RNF181, ROMO1,
RPP21, RPP25L, RPS15, RPS19BP1, RPS28, SCAND1, SDF2L1, SERF2, SF3B5, SSNA1, SSR4, STRA13, TIMM13, TMEM208, TMEM256, TMEM258, TRAPPC6A, TRMT112, UQCC3, UQCC4, UQCR11, WDR83OS, ZDHHC12, ZNF593, ZNHIT2,
ZNRD2
